Organism: Homo sapiens
Source: Harmonizome dataset PFOCR Pathway Figure Associations 2024
Set type: pathway
Association: protein-pathway associations extracted from figures in published literature
Measurement: association by literature curation

Genes (37):
- ICOS (inducible T cell costimulator)
- JAM3 (junctional adhesion molecule 3)
- SELE (selectin E)
- TH (tyrosine hydroxylase)
- SELP (selectin P)
- ALCAM (activated leukocyte cell adhesion molecule)
- CD4 (CD4 molecule)
- PECAM1 (platelet and endothelial cell adhesion molecule 1)
- JAM2 (junctional adhesion molecule 2)
- CD58 (CD58 molecule)
- PVR (PVR cell adhesion molecule)
- ITGA4 (integrin subunit alpha 4)
- ESAM (endothelial cell adhesion molecule)
- PTPRC (protein tyrosine phosphatase receptor type C)
- ITGAM (integrin subunit alpha M)
- GLG1 (golgi glycoprotein 1)
- ICAM3 (intercellular adhesion molecule 3)
- SPN (sialophorin)
- CD2 (CD2 molecule)
- CD28 (CD28 molecule)
- CD99 (CD99 molecule (Xg blood group))
- CTLA4 (cytotoxic T-lymphocyte associated protein 4)
- CD22 (CD22 molecule)
- CD226 (CD226 molecule)
- CD6 (CD6 molecule)
- CDH5 (cadherin 5)
- APC (APC regulator of Wnt signaling pathway)
- SELL (selectin L)
- OCLN (occludin)
- ITGB1 (integrin subunit beta 1)
- ITGAL (integrin subunit alpha L)
- ITGB2 (integrin subunit beta 2)
- ICAM1 (intercellular adhesion molecule 1)
- ICAM2 (intercellular adhesion molecule 2)
- CD40 (CD40 molecule)
- VCAM1 (vascular cell adhesion molecule 1)
- ITGB7 (integrin subunit beta 7)

Gene set: PMC2787730__F12
TNF- A-inducible genes that were specifically downregulated after DC treatment but not by C95 curcumin: the cell-adhesion pathway (Pathway Figure Optical Character Recognition, )
Study: PMC2787730
Link: https://pfocr.wikipathways.org/figures/PMC2787730__F12.html
